Organism: Homo sapiens
Source: miEAA, GO Annotations indirect mature

microRNAs (41):
- hsa-miR-3153
- hsa-miR-6739-5p
- hsa-miR-4664-5p
- hsa-miR-106a-5p
- hsa-miR-6766-5p
- hsa-miR-6812-5p
- hsa-miR-4463
- hsa-miR-3609
- hsa-miR-125a-5p
- hsa-miR-576-5p
- hsa-miR-106b-5p
- hsa-miR-24-3p
- hsa-miR-3924
- hsa-miR-9-5p
- hsa-miR-26b-5p
- hsa-miR-505-3p
- hsa-miR-190a-3p
- hsa-miR-450a-1-3p
- hsa-miR-1277-5p
- hsa-miR-6733-5p
- hsa-miR-526b-3p
- hsa-miR-377-3p
- hsa-miR-93-5p
- hsa-miR-608
- hsa-miR-5011-5p
- hsa-miR-7155-5p
- hsa-miR-519d-3p
- hsa-miR-6737-5p
- hsa-miR-4263
- hsa-miR-17-5p
- hsa-miR-20a-5p
- hsa-miR-335-5p
- hsa-miR-6819-5p
- hsa-miR-20b-5p
- hsa-miR-4651
- hsa-miR-6747-5p
- hsa-miR-548ah-5p
- hsa-miR-342-5p
- hsa-miR-4799-5p
- hsa-miR-6756-5p
- hsa-miR-106b-3p

microRNA set: positive regulation of odontogenesis (GO:0042482)
